GO term: clathrin coat disassembly
Species: Arabidopsis thaliana
Database: Gene Ontology annotations
Description: The disaggregation of a clathrin coat into its constituent components; results in stripping or removing the clathrin coat from clathrin-coated vesicles (CCV) before fusing with their targets. CVVs transport cargo from plasma membrane and trans-Golgi to the endosomal system.
Identifier: GO:0072318
Synonyms: clathrin-coat disassembly; clathrin-coat uncoating; clathrin-coated vesicle uncoating
Parent terms: is a vesicle uncoating; part of clathrin-dependent endocytosis
Aspect: biological process
Evidence codes: IBA biological aspect of ancestor

Genes annotated directly: involved in, IBA (7):
AT1G21660, AT1G30280, AT4G12770, AT4G12780, AT4G36520, AUL1, JAC1
